# endocytosis

Organism: Sus scrofa
Source: Gene Ontology annotations
Aspect: biological process
Evidence codes: IBA biological aspect of ancestor; IEA electronic annotation; IMP mutant phenotype; ISS sequence or structural similarity

A cellular process in which cells take up external materials or membrane constituents by the invagination of a part of the plasma membrane to form a new membrane-bounded vesicle.

Genes annotated directly (4):
- APP (amyloid beta precursor protein): involved in, ISS
- MYO6 (myosin VI): involved in, IMP PMID:12857860; IBA; IEA
- RAB1A (RAB1A, member RAS oncogene family): involved in, ISS
- RAB5A (RAB5A, member RAS oncogene family): involved in, ISS; IBA; IEA

Genes annotated directly: involved in, IBA; IEA (4):
RAB5B, EEA1, SNX18, MYO1E

Genes annotated directly: involved in, IEA (22):
FNBP1 DNM2 DNM3 RABEP2 PICALM INPPL1 FCHO1 RABEP1 MICALL1 NECAP2 STAB2 CLN3 AP2M1 LRRK2 DNM1 STON2 BIN1 PIK3C2A ATP6V1H TBC1D2B PPP1R21 NECAP1

Genes annotated directly: involved in, IBA (35):
AP4B1 ATP9A C9orf72 CDC42 DENND1A DENND1B EHD1 EHD2 EHD3 EHD4 EPS15 EPS15L1 MIB1 MYO1A MYO1B MYO1C MYO1D MYO1F MYO1G MYO1H MYO5A MYO5B MYO5C MYO7A NCKIPSD
PIK3C3 PPT1 RAB20 REPS1 REPS2 RHOJ RHOU RHOV SH3GL1 SH3GLB2

Genes annotated directly: involved in, IEA; IBA (7):
BIN3 F1SP87 HIP1 HIP1R SH3GL3 SNX33 SNX9

Further genes annotated to more specific terms (180):
IL10RA, SNX1, MAPKAPK2, DRD3, RAB11FIP2, FCHO2, LOC102165807, LOC100524773, SNCG, LRSAM1, TICAM2, CD81, AP2A2, DNASE2, PECAM1, MERTK, ACKR3, VLDLR, ANXA1, EPN1, LDLRAP1, XKR8, RAMP2, TYRO3, DAB2,
SLC9B2, A0A287BPC4, SCRIB, GULP1, BIN2, TREM2, SCARB2, SGIP1, CLEC7A, MRC2, RAB15, DNAJC6, TYROBP, TPCN2, IFNG, FCN2, DIAPH1, INPP5F, LEP, SRPX, PIKFYVE, SDC1, NOS2, ARHGAP25, LMBR1L,
CLTC, ABL1, PLA2R1, GAK, A0A287AA37, HSPA8, LOC100511343, FCER2, CAV2, NR1H3, TMEM175, RALA, FCER1G, RAB34, HFE, SCARB1, VAMP7, ELANE, TMEM108, ICAM4, MYH9, SYNJ1, SCYL2, RAB9A, GRK2,
HMGB1, AMPH, PLXNB2, TAFA4, TFRC, ITGB1, FCGR1A, JMJD6, GPR107, ITGAV, CALCRL, ARRB1, AP1B1, LY75, LEPR, RAB32, NEURL1B, PACSIN1, ITGB2, CXCL8, HAVCR1, ADM, MAPKAPK3, ADRB2, AMN,
RALBP1, CARMIL1, RARA, GAS6, CBL, APOE, LRP2, ITSN1, CAV1, AP2A1, CTSL, MX2, TGM2, ADGRB1, CXCL16, AGER, AP2S1, MRC1, MSR1, RAB39A, LMBRD1, MST1R, EPN3, XKR6, NCF2,
ALOX15, CD9, CLTA, SH3BP1, MESD, NLGN3, SIGLEC1, BECN1, ENTHD1, AXL, RAB7B, CLCN2, SNX5, LDLR, LRP1B, FCHSD2, MYD88, RALB, MX1, NEDD4, NCF4, DNAJC13, TFR2, AP2B1, LYVE1,
OPHN1, CORO1A, AIF1, RAB14, NEURL3, TLR4, ARHGEF37, GRK3, XKR7, SNAP91, MLC1, HMMR, AP3M1, RAB9B, RAMP1, THBS1, LDLRAD3, ITGB3, RAMP3, ARRB2, SYK, TIMD4, BTBD8, SAG, ASGR1,
XKR4, SYNJ2, CALY, MEGF10, SNCA

Identifier: GO:0006897
Synonyms: endocytic import into cell; vesicle endocytosis
Parent terms: is a import into cell
Child terms with annotated genes: receptor-mediated endocytosis (107); pinocytosis (6); phagocytosis (71); ubiquitin-dependent endocytosis (6); caveolin-mediated endocytosis (1); presynaptic endocytosis (28); postsynaptic endocytosis (5)
